Set: Malignant Tumor Of Exocrine Pancreas
Species: Homo sapiens
Database: Harmonizome dataset DisGeNET Gene-Disease Associations
Link: https://www.disgenet.org/browser/0/1/0/C0346648
Set type: disease
Association: gene-disease associations curated from genetic association studies
Measurement: genetic association by data aggregation from genome-wide association and other genetic association studies

Genes (9):
ABO, BRCA2, CCK, CFTR, DDT, GAST, KRAS, PANK1, PC
